# replication fork

Organism: Candida albicans SC5314
Source: Gene Ontology annotations
Aspect: cellular component
Evidence codes: IBA biological aspect of ancestor

The Y-shaped region of a replicating DNA molecule, resulting from the separation of the DNA strands and in which the synthesis of new strands takes place. Also includes associated protein complexes.

Genes annotated directly (2):
- CAALFM_C103270WA (putative peptide hydrolase): is active in, IBA
- RAD32 (DNA-directed DNA polymerase eta): is active in, IBA

Further genes annotated to more specific terms (23):
CAALFM_C106630WA, CAALFM_C107260CA, CAALFM_C107490CA, CAALFM_C208380CA, CAALFM_C505350WA, CAALFM_CR00060CA, CAC2, CSM3, DNA2, HYS2, PIF1, POL1, POL3, POL30, POL32, PRI2, RFA1, RFA2, RFC2, RFC3, RFC4, RFC5, YBL053

Identifier: GO:0005657
Parent terms: is a cellular anatomical structure; part of chromosome
Child terms with annotated genes: DNA replication factor C complex (4); replisome (9); nuclear replication fork (19)
